Gene set: Leukemia, Lymphocytic, Chronic
Species: Homo sapiens
Database: Harmonizome dataset HuGE Navigator Gene-Phenotype Associations
Set type: phenotype
Association: gene-phenotype associations by automated GWAS curation
Measurement: genetic association by text-mining

Genes (22):
- HLA-B (major histocompatibility complex, class I, B)
- GNAS (GNAS complex locus)
- CHEK2 (checkpoint kinase 2)
- FCGR3A (Fc gamma receptor IIIa)
- HLA-DRB1 (major histocompatibility complex, class II, DR beta 1)
- FCGR2A (Fc gamma receptor IIa)
- BRCA2 (BRCA2 DNA repair associated)
- CCND1 (cyclin D1)
- GSTT1 (glutathione S-transferase theta 1)
- DOK1 (docking protein 1)
- GSTM1 (glutathione S-transferase mu 1)
- TNF (tumor necrosis factor)
- ARL11 (ARF like GTPase 11)
- ABCB1 (ATP binding cassette subfamily B member 1)
- HLA-DPB1 (major histocompatibility complex, class II, DP beta 1)
- CTLA4 (cytotoxic T-lymphocyte associated protein 4)
- MTHFR (methylenetetrahydrofolate reductase)
- TP53 (tumor protein p53)
- BAX (BCL2 associated X, apoptosis regulator)
- HLA-DQB1 (major histocompatibility complex, class II, DQ beta 1)
- P2RX7 (purinergic receptor P2X 7)
- ATM (ATM serine/threonine kinase)
